# REM sleep behavior disorder

Organism: Rattus norvegicus
Source: Alliance of Genome Resources disease annotations
Evidence codes: IEA electronic annotation

A sleep disorder that involves abnormal behavior including the acting out of violent or dramatic dreams during the sleep phase with rapid eye movement.

Associated genes (2):
- Snca (synuclein alpha): implicated via orthology, IEA based on SNCA (Hsa)
- Glra1 (glycine receptor, alpha 1): implicated via orthology, IEA based on GLRA1 (Hsa)

Identifier: DOID:9091
Synonyms: rapid eye movement sleep behavior disorder; Rapid eye movement sleep behaviour disorder; REM Behavior Disorder; REM behavior disorders; REM sleep behaviour disorder
Parent terms: is a REM Sleep Parasomnias
